CSAG family (CSAG)
Homo sapiens, HGNC gene groups

Identifier: HGNC group 1851

Members (4):
CSAG1, CSAG2, CSAG3, CSAG4
